Organism: Mus musculus
Source: Mouse Genome Informatics, Mammalian Phenotype annotations of single-gene genotypes

Genes whose perturbation gives this phenotype (2):
- Eya1 (EYA transcriptional coactivator and phosphatase 1): Eya1<tm1Rilm>/Eya1<tm1Rilm> PMID:10471511
- Msx1 (msh homeobox 1): Msx1<tm1Rilm>/Msx1<tm1Rilm> PMID:7914451

Phenotype: absent premaxilla
missing anterior and interior portion of the maxilla
Identifier: MP:0000090
Synonyms: absence of premaxilla
Parent terms: is a abnormal premaxilla morphology; is a decreased facial bone number
